Organism: Homo sapiens
Source: Harmonizome dataset KEGG Pathways
Set type: pathway
Association: protein-pathway associations from curated pathways
Measurement: association by literature curation

Genes (71):
PTPN11, RXRB, NFKBIA, ADIPOR2, ACSL1, PRKAB2, ADIPOQ, PRKAG3, PRKAB1, IRS4, CD36, NFKB2, RELA, IRS1, TRADD, NFKBIB, LEP, CPT1B, IKBKB, TNFRSF1A, PCK1, ADIPOR1, PRKAA1, PRKAA2, PPARA,
SLC2A1, AKT1, RXRG, MAPK8, IRS2, CHUK, ACSL6, ACACB, NFKB1, RXRA, TYK2, JAK1, SLC2A4, SOCS3, TRAF2, JAK2, MAPK9, CPT1C, STK11, AGRP, ACSL5, PRKAG2, PCK2, G6PC2, IKBKG,
PPARGC1A, LEPR, PRKAG1, ACSL4, AKT2, POMC, TNFRSF1B, CPT2, NPY, ACSL3, CAMKK1, G6PC1, TNF, STAT3, CPT1A, PRKCQ, MAPK10, CAMKK2, AKT3, JAK3, NFKBIE

Gene list: adipocytokine signaling pathway
Link: http://www.genome.jp/kegg/pathway/hsa/hsa04920.html
